IRF1
Homo sapiens, Harmonizome dataset Pathway Commons Protein-Protein Interactions

interferon regulatory factor 1. IRF1 encodes interferon regulatory factor 1, a member of the interferon regulatory transcription factor (IRF) family. IRF1 serves as an activator of interferons alpha and beta transcription, and in mouse it has been shown to be required for double-stranded RNA induction of these genes. IRF1 also functions as a transcription activator of genes induced by interferons alpha, beta, and gamma. Further, IRF1 has been shown to play roles in regulating apoptosis and tumor-suppressoion. [provided by RefSeq, Jul 2008] (NCBI Entrez Gene Database, 3659)

Link: http://www.ncbi.nlm.nih.gov/gene/3659
Set type: interacting protein
Association: protein-protein associations from low-throughput or high-throughput protein-protein interaction data
Measurement: association by data aggregation

Genes (41):
- BIRC3 (baculoviral IAP repeat containing 3)
- CBL (Cbl proto-oncogene)
- CDKN1B (cyclin dependent kinase inhibitor 1B)
- CREBBP (CREB binding lysine acetyltransferase)
- EP300 (EP300 lysine acetyltransferase)
- H3C2 (H3 clustered histone 2)
- HCFC1 (host cell factor C1)
- HMGA1 (high mobility group AT-hook 1)
- HSP90AA1 (heat shock protein 90 alpha family class A member 1)
- HSPA1B (heat shock protein family A (Hsp70) member 1B)
- IRF2 (interferon regulatory factor 2)
- IRF8 (interferon regulatory factor 8)
- IRF9 (interferon regulatory factor 9)
- KAT2A (lysine acetyltransferase 2A)
- KAT2B (lysine acetyltransferase 2B)
- KEAP1 (kelch like ECH associated protein 1)
- MDM2 (MDM2 proto-oncogene)
- NFKB1 (nuclear factor kappa B subunit 1)
- NPM1 (nucleophosmin 1)
- PRDM1 (PR/SET domain 1)
- PTGES3 (prostaglandin E synthase 3)
- QARS
- RELA (RELA proto-oncogene, NF-kB subunit)
- RPS27A (ribosomal protein S27a)
- SEC63 (SEC63 protein translocation regulator)
- SET (SET nuclear proto-oncogene)
- SMARCA4 (SWI/SNF related BAF chromatin remodeling complex subunit ATPase 4)
- SP2 (Sp2 transcription factor)
- SPI1 (Spi-1 proto-oncogene)
- STAT1 (signal transducer and activator of transcription 1)
- STUB1 (STIP1 homology and U-box containing protein 1)
- SUMO1 (small ubiquitin like modifier 1)
- SUMO2 (small ubiquitin like modifier 2)
- SUMO3 (small ubiquitin like modifier 3)
- TERT (telomerase reverse transcriptase)
- TRAF3 (TNF receptor associated factor 3)
- TRIM28 (tripartite motif containing 28)
- TRMT2A (tRNA methyltransferase 2A)
- UBC (ubiquitin C)
- ULK2 (unc-51 like autophagy activating kinase 2)
- YBX1 (Y-box binding protein 1)
